Phenotype: decreased interleukin-9 secretion
Species: Mus musculus
Database: Mouse Genome Informatics, Mammalian Phenotype annotations of single-gene genotypes
Description: reduction in the production or release of a multifunctional cytokine secreted by primarily by activated TH2 cells that may play a role as a regulator of allergic inflammation, and has been shown to enhance the growth and differentiation of mast cells, and can act on a variety of other immune cells
Identifier: MP:0008712
Synonyms: decreased IL-9 secretion; decreased IL9 secretion; decreased P40 T-Cell Growth Factor secretion; decreased T-Cell Growth Factor P40 secretion; reduced IL-9 secretion; reduced IL9 secretion
Parent terms: is a abnormal interleukin-9 secretion

Genes whose perturbation gives this phenotype (9):
- Il13 (interleukin 13): Il13<tm1Anjm>/Il13<tm1Anjm> PMID:11070175
- Il17ra (interleukin 17 receptor A): Il17ra<tm1Koll>/Il17ra<tm1Koll> PMID:20154671
- Il17rb (interleukin 17 receptor B): Il17rb<tm1Tgi>/Il17rb<tm1Tgi> PMID:22346732
- Il1rl2 (interleukin 1 receptor-like 2): Il1rl2<tm1Hblu>/Il1rl2<tm1Hblu> PMID:28327619
- Il23r (interleukin 23 receptor): Il23r<tm1.1Kuch>/Il23r<tm1.1Kuch> PMID:19433802
- Il25 (interleukin 25): Il25<tm1.1Cdon>/Il25<tm1.1Cdon> PMID:20154671
- Il36g (interleukin 36G): Il36g<tm1Lex>/Il36g<tm1Lex> PMID:28327619
- Nfil3 (nuclear factor, interleukin 3, regulated): Nfil3<tm1.1Kubo>/Nfil3<tm1.1Kubo> PMID:22346732
- Tcra-J (T cell receptor alpha, joining region): Tcra-J<tm1Tgi>/Tcra-J<tm1Tgi> PMID:22346732
